# HOXB6 (homeobox B6)

Organism: Homo sapiens
Source: ChEA3 tissue library, all tissues
Content: genes co-expressed with the factor in samples of this tissue

Co-expressed genes (300):
HOXB8 HOXB5 HOXB3 HOXB9 HOXC4 HOXB4 ZNF768 AC009336.19 HOXA5 ZNF703 HOXA6 FOXC1 IRS4 PSCA HOXB2 RP6-24A23.6 HOXA3 HOXD10 SCAF1 FOXD1 ACTN4 HOXD11 PLCD3 HOXA9 ARHGAP23
HOXD4 HOXB7 SLC4A2 BOP1 CDKN2A IRAK1 HOXC10 ZNF503 HOXA11 ZNF598 INF2 SLC1A5 HOXD13 ISL2 UGT1A10 AKT1S1 HOXA4 EYA2 CEP170B AGRN U2AF2 PPP5C TAOK2 MTHFD1L PSMD3
MYH14 SRCAP CAPN15 MNX1 SF3A2 CREB3L1 TNFRSF6B FBXL19 LRRC59 RAI1 LMNB2 CNOT3 H2AX MST1R RNF40 MGAT4B HNRNPUL1 LRP5 TOR4A ATAD3A HOXA10 MAZ SAMD4B P4HB SCARF2
KHSRP TAF15 AC234582.1 SLC7A1 ZBTB45P2 BCAR1 HNRNPL NIBAN2 DNM2 PRRC2A CSNK1E HOXC6 ACY3 HOXD3 RAC3 CHERP RHBDF1 ZNF205 GIPC1 HMX1 CDC42EP1 BCOR RBM42 SLC25A10 NCAPH2
HCFC1 NAPRT ZNF282 EPHA2 ARHGEF16 PRSS22 INO80E HOXD9 SENP3 DVL1 EEF2 PLXNB2 STRN4 MROH6 FGFRL1 PTBP1 BRD2 TRIM31 KRT19 PRR12 B3GNT3 FBRSL1 ABHD17AP1 KDM5C PKD1P1
PKN3 SETD1A CDX2 EIF4G1 TBX1 TUBGCP3 GOLM1 DDX54 SCRIB INCENP NOC2L AC005943.2 PADI1 SHB RP11-163O19.8 UBE2S KLF5 SMC1A MYBBP1A ATP6V1E2 NCLN PVR IRF2BP1 TRNP1 SSRP1
UBE2M NCOR2 MBD3 MYO1C MTA1 TRIM28 SMIM2 INTS1 DHX37 PLAT DDX11 KIF7 TCOF1 MRPL12 CIC TMEM250 YDJC TMEM54 GPT TNRC18 PHRF1 BCL7B SLC29A2 SYDE1 PES1
ANKRD52 JAG2 RETSAT HDLBP NAA10 EPCAM KDELR1 C1QBP INPPL1 SAMD11 SPEN SLC2A4RG SDF4 ERO1A FOXL1 ITPR3 CAPN5 NCAPD3 PREB EPN1 CLUH MPRIP SRM NKX2-4 UBE3C
SLC9A3 RPTOR CAPNS1 KLHL15 NHERF2 GNA11 CTB-50L17.10 GCN1 LRRC14 SNAI2 NTSR1 RANBP1 ALYREF UBA1 MKI67 TRIP6 LSR HOXC11 GRIN2D ERF PWP2 FBL DNAAF5 PRPF19 YBX1
ETS2 TINAGL1 ZNF777 CDC42BPB GJD3 B4GALNT3 IQGAP3 CIZ1 MAGEA12 TMED3 EPHB4 URB1 LASP1 CCDC86 HOXA1 ZNF865 TFDP1 GTF3C1 CAPN8 NME2 CDT1 ASIC4 AP3D1 CHCHD10 ZDHHC8
TBC1D10B SMAD6 MTO1 CDK16 SYTL4 HOXA13 REXO1 POLE ATXN2L LMNA ATN1 GMDS GANAB TICRR MYO1D SRRM2 MEN1 TSC2 FAM50A ZCCHC14 HDAC1 PLGRKT SEC61A1 PPARG LINC02693
TRAP1 MARVELD1 SMG5 LGALS4 NHSL3 PKMYT1 GCNT3 FAM120A SZRD1 EIF3B SERINC2 EPS8L1 CENPB FOXF1 HUWE1 ARHGEF34P PLCB3 TRRAP TOMM40 NELFB LRRC45 PPP1R14B ZDHHC5 ICMT PRELID1
